Gene set: positive regulation of intrinsic apoptotic signaling pathway
Species: Homo sapiens
Database: Harmonizome dataset GO Biological Process Annotations
Description: Any process that activates or increases the frequency, rate or extent of intrinsic apoptotic signaling pathway. (Gene Ontology, GO_2001244)
Link: http://amigo.geneontology.org/amigo/term/GO:2001244
Set type: biological process
Association: gene-biological process associations from curated gene annotations
Measurement: association by literature curation

Genes (51):
BAD, BAX, BCAP31, BCL2, BCL2L1, BCL2L11, BCLAF1, BID, BMF, BUB1, CAV1, DDIT3, DNM1L, EI24, EIF2AK3, FBH1, FBXW7, FIS1, GSDME, IL19, IL20RA, LCK, MCL1, MSX1, NACC2,
NCK1, NHERF1, NKX3-1, NOX1, PIAS4, PLAGL2, PLEKHF1, PMAIP1, PRKN, PRKRA, RACK1, RAD9A, RIPK3, S100A8, S100A9, SEPTIN4, SERINC3, SFPQ, SIAH1, SKIL, SOD1, SPOP, STEAP3, TP53, TP73,
UBB
